Organism: Schizosaccharomyces pombe
Source: PomBase single-locus phenotype annotations

Genes whose perturbation gives this phenotype (1):
- shk1 (PAK-like kinase Shk1): shk1-M460G (amino_acid_mutation, Not assayed or wild type, microscopy) PMID:19029336

Further genes annotated to more specific terms (5):
- aip1 (actin cortical patch component Aip1)
- cdc15 (F-BAR domain protein Cdc15)
- mid1 (anillin-related medial ring protein Mid1)
- mto1 (gamma tubulin complex linker Mto1)
- pkd2 (plasma membrane TRP-like calcium ion channel Pkd2)

Phenotype: increased rate of cytokinesis
A cellular process phenotype observed in the vegetative growth phase of the life cycle in which the rate, or speed, of mitotic cytokinesis is increased.
Identifier: FYPO:0004428
Synonyms: increased rate of cytokinesis during vegetative growth; increased rate of mitotic cytokinesis
Parent terms: is a abnormal cytokinesis during vegetative growth
Child terms with annotated genes: increased rate of actomyosin contractile ring contraction (5)
